Prr11
Mus musculus, miEAA, miRTarBase mature

microRNAs (9):
- mmu-miR-329-3p
- mmu-miR-325-3p
- mmu-miR-297b-5p
- mmu-miR-675-3p
- mmu-miR-297a-5p
- mmu-miR-362-3p
- mmu-miR-297c-5p
- mmu-miR-717
- mmu-miR-3097-3p
